Phenotype: abnormally increased number of neuron
Species: Xenopus laevis
Database: Xenbase phenotype annotations
Description: The presence of an increased number of neuron.
Identifier: XPO:0130970
Synonyms: Extra neuron

Genes whose perturbation gives this phenotype (1):
- notch1.L (notch 1 receptor L homeolog): mRNA injection PMID:31899211
